# GTP biosynthetic process

Organism: Schizosaccharomyces pombe
Source: Gene Ontology annotations
Aspect: biological process
Evidence codes: EXP inferred from experiment; IBA biological aspect of ancestor; IC inferred by curator; IEA electronic annotation

The chemical reactions and pathways resulting in the formation of GTP, guanosine triphosphate.

Genes annotated directly (3):
- guk1 (guanylate kinase): involved in, IC
- ndk1 (nucleoside diphosphate kinase Ndk1): involved in, IEA
- gua1 (IMP dehydrogenase Gua1): involved in, EXP PMID:4309177; IBA

Identifier: GO:0006183
Synonyms: GTP anabolism; GTP biosynthesis; GTP formation; GTP synthesis
Parent terms: is a nucleoside triphosphate biosynthetic process; is a purine ribonucleotide biosynthetic process; is a purine ribonucleoside triphosphate biosynthetic process; is a GTP metabolic process
